# BL1914 (RBBP8)

Organism: Homo sapiens
Source: Harmonizome dataset NURSA Protein Complexes
Set type: protein complex
Association: protein-protein complex associations by identification of protein in complex recovered using IP-MS
Measurement: protein complex by immuno-precipitation followed by mass spectrometry

Genes (146):
- ACTG1 (actin gamma 1)
- ACTG2 (actin gamma 2, smooth muscle)
- ANLN (anillin, actin binding protein)
- ARFIP1 (ARF interacting protein 1)
- BAIAP2L2 (BAR/IMD domain containing adaptor protein 2 like 2)
- BARD1 (BRCA1 associated RING domain 1)
- BRCA1 (BRCA1 DNA repair associated)
- CAND1 (cullin associated and neddylation dissociated 1)
- CCAR2 (cell cycle and apoptosis regulator 2)
- CCT2 (chaperonin containing TCP1 subunit 2)
- CCT5 (chaperonin containing TCP1 subunit 5)
- CLASP2 (cytoplasmic linker associated protein 2)
- COPB1 (coat protein complex I subunit beta 1)
- CPSF6 (cleavage and polyadenylation specific factor 6)
- CSTF3 (cleavage stimulation factor subunit 3)
- CUL4A (cullin 4A)
- CUL4B (cullin 4B)
- DCD (dermcidin)
- DDB1 (damage specific DNA binding protein 1)
- DDX17 (DEAD-box helicase 17)
- DDX39A (DExD-box helicase 39A)
- DDX3X (DEAD-box helicase 3 X-linked)
- DDX3Y (DEAD-box helicase 3 Y-linked)
- DDX46 (DEAD-box helicase 46)
- DDX47 (DEAD-box helicase 47)
- DDX5 (DEAD-box helicase 5)
- DHRS11 (dehydrogenase/reductase 11)
- DHX15 (DEAH-box helicase 15)
- DHX9 (DExH-box helicase 9)
- DNM2 (dynamin 2)
- DSP (desmoplakin)
- EEF1A1 (eukaryotic translation elongation factor 1 alpha 1)
- EEF1A2 (eukaryotic translation elongation factor 1 alpha 2)
- EFTUD2 (elongation factor Tu GTP binding domain containing 2)
- EHMT2 (euchromatic histone lysine methyltransferase 2)
- EIF4A1 (eukaryotic translation initiation factor 4A1)
- EIF4A2 (eukaryotic translation initiation factor 4A2)
- EIF4A3 (eukaryotic translation initiation factor 4A3)
- ELAVL1 (ELAV like RNA binding protein 1)
- EPB41L2 (erythrocyte membrane protein band 4.1 like 2)
- EPRS1 (glutamyl-prolyl-tRNA synthetase 1)
- FHL3 (four and a half LIM domains 3)
- FKBP15 (FKBP prolyl isomerase family member 15)
- FUBP1 (far upstream element binding protein 1)
- FUS (FUS DNA/RNA binding protein)
- GAPDH (glyceraldehyde-3-phosphate dehydrogenase)
- GATAD2A (GATA zinc finger domain containing 2A)
- GATAD2B (GATA zinc finger domain containing 2B)
- GCN1 (GCN1 activator of EIF2AK4)
- GFPT1 (glutamine--fructose-6-phosphate transaminase 1)
- GTF2I (general transcription factor IIi)
- GTF3C2 (general transcription factor IIIC subunit 2)
- HCFC1 (host cell factor C1)
- HDAC1 (histone deacetylase 1)
- HDLBP (high density lipoprotein binding protein)
- HMG20B (high mobility group 20B)
- HNRNPH3 (heterogeneous nuclear ribonucleoprotein H3)
- HNRNPK (heterogeneous nuclear ribonucleoprotein K)
- HNRNPM (heterogeneous nuclear ribonucleoprotein M)
- HNRNPR (heterogeneous nuclear ribonucleoprotein R)
- HNRNPU (heterogeneous nuclear ribonucleoprotein U)
- HSP90AA1 (heat shock protein 90 alpha family class A member 1)
- HSP90AB1 (heat shock protein 90 alpha family class B member 1)
- HSP90B1 (heat shock protein 90 beta family member 1)
- HSPA1B (heat shock protein family A (Hsp70) member 1B)
- HSPA1L (heat shock protein family A (Hsp70) member 1 like)
- HSPA2 (heat shock protein family A (Hsp70) member 2)
- HSPA5 (heat shock protein family A (Hsp70) member 5)
- HSPA6 (heat shock protein family A (Hsp70) member 6)
- HSPA8 (heat shock protein family A (Hsp70) member 8)
- HSPB1 (heat shock protein family B (small) member 1)
- IARS1 (isoleucyl-tRNA synthetase 1)
- IQGAP1 (IQ motif containing GTPase activating protein 1)
- KIF21A (kinesin family member 21A)
- KIF23 (kinesin family member 23)
- KPNB1 (karyopherin subunit beta 1)
- LARP1B (La ribonucleoprotein 1B)
- LDHB (lactate dehydrogenase B)
- LIG3 (DNA ligase 3)
- LMNA (lamin A/C)
- MAD1L1 (mitotic arrest deficient 1 like 1)
- MATR3 (matrin 3)
- MKI67 (marker of proliferation Ki-67)
- MSH2 (mutS homolog 2)
- MSH6 (mutS homolog 6)
- NFX1 (nuclear transcription factor, X-box binding 1)
- NONO (non-POU domain containing octamer binding)
- NUMA1 (nuclear mitotic apparatus protein 1)
- PALB2 (partner and localizer of BRCA2)
- PARP1 (poly(ADP-ribose) polymerase 1)
- PBRM1 (polybromo 1)
- PCBP1 (poly(rC) binding protein 1)
- PCBP2 (poly(rC) binding protein 2)
- PCMT1 (protein-L-isoaspartate (D-aspartate) O-methyltransferase)
- PFKP (phosphofructokinase, platelet)
- POLDIP3 (DNA polymerase delta interacting protein 3)
- PTBP1 (polypyrimidine tract binding protein 1)
- PTBP2 (polypyrimidine tract binding protein 2)
- PUF60 (poly(U) binding splicing factor 60)
- RACGAP1 (Rac GTPase activating protein 1)
- RAD50 (RAD50 double strand break repair protein)
- RAVER1 (ribonucleoprotein, PTB binding 1)
- RBBP8 (RB binding protein 8, endonuclease)
- RCN1 (reticulocalbin 1)
- RCOR1 (REST corepressor 1)
- RECQL (RecQ like helicase)
- RFC2 (replication factor C subunit 2)
- RFC4 (replication factor C subunit 4)
- RFC5 (replication factor C subunit 5)
- RIF1 (replication timing regulatory factor 1)
- RPRD2 (regulation of nuclear pre-mRNA domain containing 2)
- RPS27A (ribosomal protein S27a)
- RUVBL1 (RuvB like AAA ATPase 1)
- RUVBL2 (RuvB like AAA ATPase 2)
- SEPTIN2 (septin 2)
- SF3A1 (splicing factor 3a subunit 1)
- SF3B1 (splicing factor 3b subunit 1)
- SFPQ (splicing factor proline and glutamine rich)
- SMC1A (structural maintenance of chromosomes 1A)
- SNRNP200 (small nuclear ribonucleoprotein U5 subunit 200)
- SQSTM1 (sequestosome 1)
- TAF15 (TATA-box binding protein associated factor 15)
- TARDBP (TAR DNA binding protein)
- TCOF1 (treacle ribosome biogenesis factor 1)
- TNKS (tankyrase)
- TOP2A (DNA topoisomerase II alpha)
- TOP2B (DNA topoisomerase II beta)
- TRIM28 (tripartite motif containing 28)
- TRIM33 (tripartite motif containing 33)
- TRIP13 (thyroid hormone receptor interactor 13)
- TUBA1B (tubulin alpha 1b)
- TUBA1C (tubulin alpha 1c)
- TUBA3E (tubulin alpha 3e)
- TUBB (tubulin beta class I)
- TUBB2A (tubulin beta 2A class IIa)
- TUBB4B (tubulin beta 4B class IVb)
- TUBB6 (tubulin beta 6 class V)
- TUBB7P (tubulin beta 7 pseudogene)
- U2AF1 (U2 small nuclear RNA auxiliary factor 1)
- U2SURP (U2 snRNP associated SURP domain containing)
- USP9Y (ubiquitin specific peptidase 9 Y-linked)
- VIM (vimentin)
- WRNIP1 (WRN helicase interacting protein 1)
- XPO1 (exportin 1)
- ZNF326 (zinc finger protein 326)
- ZNRD2 (zinc ribbon domain containing 2)
